MP_INCREASED_SUSCEPTIBILITY_TO_BACTERIAL_INFECTION_INDUCED_MORBIDITY_MORTALITY
Mus musculus, MSigDB 2026.2.Mm, Mammalian Phenotype Ontology

increased likelihood that an organism will display the expected moribund state caused by a bacterial invasion or from components of or toxins produced by bacteria

Exact source: MP:0009788

Members (101):
Cd209b Tfeb AW112010 Apcs Nfkbia Trpm2 Fcnb Mir146 Il36g Ifng Clec12a Gsdma Cyrib Yod1 Morrbid Fcmr Nos3 Tnf C4b Cd36 Hrh1 Slamf6 Adamdec1 Tlr2 Il1b
Ash1l Lao1 Tmem268 Cav1 Slfn2 Gbp2b Pglyrp1 Ank1 Marchf2 Pias1 Gpr15 U90926 Stk38 Il22 Nfkb1 Il1r1 Tfpi2 Nod2 Tnfrsf1a Trim8 Psmb10 Cd1d1 Ace2 Lta Adh5
Ifnar1 Zfp292 Trpv2 Il12b Ifit2 Tbk1 Cx3cr1 Gbp7 Stat4 Mapkapk2 Stat1 Serpinb1a Cd274 Aim2 Pklr Ncoa3 Lif Il6 Rhbdf2 Snx8 Ltb Cd47 Aicda Fbxo7 Usp18
Hamp Il17re Jak3 Clec4d Elane Btk Copg1 Muc5b Trim41 Rorc Coq6 Il23a Cr2 Msr1 Nlrc4 Fpr1 Trim38 Camp Ifngr1 Pilra Fcna Slc29a3 Cblif Sp140 Cftr
C3
